GOMF_MEDIUM_CHAIN_FATTY_ACYL_COA_HYDROLASE_ACTIVITY
Mus musculus, MSigDB 2026.2.Mm, GO molecular function

medium-chain fatty acyl-CoA hydrolase activity

Exact source: GO:0052815

Members (15):
- Olah (oleoyl-ACP hydrolase)
- Baat (bile acid-Coenzyme A: amino acid N-acyltransferase)
- Them4 (thioesterase superfamily member 4)
- Acot13 (acyl-CoA thioesterase 13)
- Acot8 (acyl-CoA thioesterase 8)
- Acot11 (acyl-CoA thioesterase 11)
- Acot7 (acyl-CoA thioesterase 7)
- Acaa2 (acetyl-CoA acyltransferase 2)
- Acot9 (acyl-CoA thioesterase 9)
- Acot5 (acyl-CoA thioesterase 5)
- Acot12 (acyl-CoA thioesterase 12)
- Mblac2 (metallo-beta-lactamase domain containing 2)
- Acot2 (acyl-CoA thioesterase 2)
- Acot3 (acyl-CoA thioesterase 3)
- Acot1 (acyl-CoA thioesterase 1)
